GO term: prostaglandin biosynthetic process
Species: Gallus gallus
Database: Gene Ontology annotations
Description: The chemical reactions and pathways resulting in the formation of prostaglandins, any of a group of biologically active metabolites which contain a cyclopentane ring.
Identifier: GO:0001516
Synonyms: prostaglandin anabolism; prostaglandin biosynthesis; prostaglandin formation; prostaglandin synthesis
Parent terms: is a prostaglandin metabolic process; is a prostanoid biosynthetic process
Child terms with annotated genes: cyclooxygenase pathway (4)
Aspect: biological process
Evidence codes: IBA biological aspect of ancestor; IEA electronic annotation; ISS sequence or structural similarity

Genes annotated directly (2):
- PTGS2 (prostaglandin-endoperoxide synthase 2): involved in, ISS; IEA
- PTGES3 (prostaglandin E synthase 3): involved in, IBA; IEA; ISS

Genes annotated directly: involved in, IEA (7):
- PLA2G10 (phospholipase A2 group X)
- CD74 (CD74 molecule)
- PLA2G4A (phospholipase A2 group IVA)
- DAGLB (diacylglycerol lipase beta)
- PTGS1 (prostaglandin-endoperoxide synthase 1 (prostaglandin G/H synthase and cyclooxygenase))
- MIF (macrophage migration inhibitory factor)
- TBXAS1 (thromboxane A synthase 1)

Further genes annotated to more specific terms (1):
PTGES2
